Organism: Homo sapiens
Source: Harmonizome dataset GO Biological Process Annotations 2023
Set type: biological process
Association: gene-biological process associations from curated gene annotations
Measurement: association by literature curation

Genes (14):
- ANK2 (ankyrin 2)
- BMPR2 (bone morphogenetic protein receptor type 2)
- DAND5 (DAN domain BMP antagonist family member 5)
- GATA4 (GATA binding protein 4)
- GJA5 (gap junction protein alpha 5)
- HEY2 (hes related family bHLH transcription factor with YRPW motif 2)
- ISL1 (ISL LIM homeobox 1)
- MDM4 (MDM4 regulator of p53)
- NKX2-5 (NK2 homeobox 5)
- NOTCH2 (notch receptor 2)
- NPHP3 (nephrocystin 3)
- TBX20 (T-box transcription factor 20)
- TGFB2 (transforming growth factor beta 2)
- ZFPM1 (zinc finger protein, FOG family member 1)

Set: atrial septum development
The progression of the atrial septum over time, from its initial formation to the mature structure. (Gene Ontology, GO_0003283)
Link: http://amigo.geneontology.org/amigo/term/GO_0003283
